# combined oxidative phosphorylation deficiency 4

Organism: Saccharomyces cerevisiae S288C
Source: Alliance of Genome Resources disease annotations
Evidence codes: IEA electronic annotation

A combined oxidative phosphorylation deficiency that has material basis in homozygous or compound heterozygous mutation in the TUFM gene on chromosome 16p11.2.

Associated genes (1):
- TUF1 (translation elongation factor Tu): implicated via orthology, IEA based on TUFM (Hsa)

Identifier: DOID:0111494
Synonyms: COMBINED OXIDATIVE PHOSPHORYLATION DEFECT TYPE 4; COXPD4; TUFM-RELATED CONDITION
Parent terms: is a autosomal recessive disease; is a combined oxidative phosphorylation deficiency
